Disease: arthropathy
Species: Xenopus laevis
Database: Alliance of Genome Resources disease annotations
Description: A bone disease that is located in the joint.
Identifier: DOID:381
Synonyms: arthropathies; arthroses; Arthrosis; Infectious arthropathy; Joint Disease; joint diseases
Parent terms: is a bone disease; is a bone inflammation disease
Child terms with annotated genes: proximal symphalangism (4); Weill-Marchesani syndrome 2 (2); arthrogryposis multiplex congenita (78); progressive pseudorheumatoid arthropathy of childhood (2); hereditary arterial and articular multiple calcification syndrome (8); Frank-Ter Haar syndrome (2); spondyloarthropathy (47); primary hypertrophic osteoarthropathy (4); neurogenic arthropathy (2); ankylosis (33); synovitis (2); arthritis (336); Joint Instability (19); Crystal Arthropathies (13); Contracture (38); nail-patella syndrome (4)
Further genes annotated only to more specific terms: 473
Evidence codes: IEA electronic annotation

Associated genes (12):
- adamts5.S (ADAM metallopeptidase with thrombospondin type 1 motif 5 S homeolog): marker via orthology, IEA based on ADAMTS5 (Hsa)
- ccn6.S (cellular communication network factor 6 S homeolog): implicated via orthology, IEA based on CCN6 (Hsa)
- tbx4.L (T-box 4 L homeolog): implicated via orthology, IEA based on TBX4 (Hsa)
- ccn6.L (cellular communication network factor 6 L homeolog): implicated via orthology, IEA based on CCN6 (Hsa)
- grk5.L (G protein-coupled receptor kinase 5 L homeolog): implicated via orthology, IEA based on GRK5 (Hsa)
- gstm1.S (glutathione S-transferase mu 1 S homeolog): implicated via orthology, IEA based on GSTM1 (Hsa)
- adamts5.L (ADAM metallopeptidase with thrombospondin type 1 motif 5 L homeolog): marker via orthology, IEA based on ADAMTS5 (Hsa)
- tnf.L (tumor necrosis factor L homeolog): marker via orthology, IEA based on TNF (Hsa)
- mtrr.L (5-methyltetrahydrofolate-homocysteine methyltransferase reductase L homeolog): implicated via orthology, IEA based on MTRR (Hsa)
- grk5.S (G protein-coupled receptor kinase 5 S homeolog): implicated via orthology, IEA based on GRK5 (Hsa)
- tnf.S (tumor necrosis factor S homeolog): marker via orthology, IEA based on TNF (Hsa)
- tbx4.S (T-box 4 S homeolog): implicated via orthology, IEA based on TBX4 (Hsa)
